# Schmid metaphyseal chondrodysplasia

Organism: Mus musculus
Source: Alliance of Genome Resources disease annotations
Evidence codes: IEA electronic annotation; TAS traceable author statement

A metaphyseal dysplasia that results in dwarfism and bowed legs.

Associated genes (1):
- Col10a1 (collagen, type X, alpha 1): implicated, TAS (Col10a1<tm1.1Rpbh>) PMID:19834559; TAS (Col10a1<tm2.1Rpbh>) PMID:30010889 | implicated via orthology, IEA based on COL10A1 (Hsa)

Identifier: DOID:0080021
Synonyms: COL10A1-RELATED CONDITION; COL10A1-RELATED DISORDERS; dwarfism, Schmid metaphyseal chondrodysplasia; Japanese type spondylometaphyseal dysplasia; MCDS; METAPHYSEAL CHONDRODYSPLASIA, SCHMID TYPE
Parent terms: is a metaphyseal dysplasia; is a Metaphyseal Chondrodysplasia
